Organism: Mus musculus
Source: miEAA, miRTarBase mature

microRNAs (1):
mmu-miR-541-5p

microRNA set: Gabpb1
